Gene list: PMC8200445-JCSM-12-629-s002.xlsx-RET Vs disuse-Unnamed 5 RET
Species: Homo sapiens
Database: Enrichr library Rummagene kinases
Study: PMC8200445
Set type: gene sets mined from supplementary tables of open-access papers
Resource: https://rummagene.com/

Genes (30):
MOK CD4 LILRA3 LILRA6 LILRB5 MMP19 LILRA2 LILRB1 ALOX15B CRABP2 ITGAX DYRK3 LILRA1 CSF3R LY86 UBE2C CD83 DGKA RAB32 NECTIN2 LILRA4 PRKCD PRDM1 CD84 LILRB2
RNF24 LST1 WAS BTK CACNB3
